Acute intermittent porphyria
Homo sapiens, Enrichr library Rare Diseases AutoRIF ARCHS4 Predictions

Set type: genes associated with a disease
Resource: https://amp.pharm.mssm.edu/geneshot/

Genes (200):
A1CF, ABCB4, ABCD1, ABCG8, ACAA1, ACOX2, ACSM5, ACY1, ADH1A, ADH6, AFM, AGFG2, AGT, AGXT, AGXT2, AKR1C4, AKT1S1, ALB, ALDH4A1, AMBP, AMDHD1, ANG, ANGPTL3, APCS, APH1A,
APOA5, APOC1, APOC2, APOC3, APOC4-APOC2, APOH, APOM, ARG1, ASGR1, ASGR2, ASL, BAAT, BCL2L1, BLVRB, BSG, C1RL, C2, C3P1, C4A, C4B, C4BPA, C5, C6, C8A, C8B,
C9, CERS2, CFB, CFHR2, CFHR3, CFHR5, CLUH, COASY, CPB2, CTDSP1, CTSA, CYP27A1, CYP2C8, CYP2C9, CYP2D6, CYP4A11, CYP4A22, CYP4F2, CYP8B1, DNM2, DPYS, EPHX1, F11, F12, F13B,
F2, F7, F9, FGA, FGB, FGG, FGL1, FTCD, FURIN, G6PC1, GAA, GJB1, GLTPD2, GLYCTK, GRINA, GRN, GYS2, HAO1, HAO2, HGD, HGFAC, HNF4A, HP, HPD, HPN,
HPR, HPX, HRG, HSD17B6, INHBC, ISOC2, ISY1-RAB43, ITIH1, ITIH2, ITIH3, ITIH4, KIAA2013, KNG1, LRG1, MAT1A, MBL2, MGAT1, MGAT4B, MLXIPL, MOGS, MST1, MST1P2, MTND4P20, NAGLU, NR1H4,
NR1I2, NUCB1, OAF, OGFR, ORM1, ORM2, OSGIN1, OTC, P4HB, PAH, PC, PCK2, PCYT2, PKLR, PLG, PLGLB2, PON1, POR, PPP6R1, PROC, PRODH2, RAB1B, RAB5C, RBP5, RP4-608O15.3,
RP5-966M1.6, RUSF1, RXRA, SAA4, SDF4, SDS, SEC16B, SELENOP, SEPHS2, SERPINA1, SERPINA4, SERPINC1, SERPIND1, SERPINF2, SHMT1, SLC22A1, SLC22A7, SLC25A10, SLC25A47, SLC26A1, SLC27A2, SLC2A2, SLC38A10, SLC38A3, SLC39A14,
SLC39A7, SLC4A2, SLC66A2, SLCO1B1, SQSTM1, STEAP3, SURF4, TAT, TDO2, TF, TFR2, TMBIM1, TMEM63B, TMPRSS6, TNFRSF1A, TOM1, UGT1A3, UGT1A4, UGT2B10, UGT2B4, UGT2B7, UPF1, UROC1, VTN, WDR81
